Organism: Homo sapiens
Source: Harmonizome dataset CTD Gene-Chemical Interactions
Set type: chemical
Association: gene-chemical associations by manual literature curation
Measurement: association by literature curation

Genes (7):
CASP3 CXCL1 CXCL2 IL1B MMP9 TNF XDH

Set: Tungsten
A chromium group element atom that has formula W. (Chemical Entities of Biological Interest Ontology, CHEBI_27998)
Link: http://ctdbase.org/detail.go?type=chem&acc=D014414
